Phenotype: Medial calcification of medium-sized arteries
Species: Homo sapiens
Database: Human Phenotype Ontology gene annotations
Description: Calcification, that is, pathological deposition of calcium salts in the tunica media of medium-sized (muscular or distributive) arteries.
Identifier: HP:0012457
Parent terms: is a Medial arterial calcification

Genes with this phenotype in their diseases (2):
- ENPP1 (ectonucleotide pyrophosphatase/phosphodiesterase 1): Generalized arterial calcification of infancy (ORPHA:51608, frequent)
- ABCC6 (ATP binding cassette subfamily C member 6): pseudoxanthoma elasticum (OMIM:177850); Generalized arterial calcification of infancy (ORPHA:51608, frequent)
